Organism: Rattus norvegicus
Source: miRDB v6.0
Method: targets predicted by MirTarget, scored from 50 to 100; a score above 80 is most likely real

Predicted targets, score 80 to 90 (13):
- Katnbl1 (katanin regulatory subunit B1 like 1)
- Fam120b (family with sequence similarity 120 member B)
- Ipmk (inositol polyphosphate multikinase)
- Fgfbp3 (fibroblast growth factor binding protein 3)
- Ing2 (inhibitor of growth family, member 2)
- Nr1d2 (nuclear receptor subfamily 1, group D, member 2)
- Tfpi (tissue factor pathway inhibitor)
- Chmp7 (charged multivesicular body protein 7)
- Metap2 (methionyl aminopeptidase 2)
- Proser1 (proline and serine rich 1)
- Grk5 (G protein-coupled receptor kinase 5)
- Hoxa7 (homeobox A7)
- Map2k1 (mitogen activated protein kinase kinase 1)

Predicted targets, score 90 to 100 (2):
Spdye4, Luc7l1

microRNA: rno-miR-743a-3p
